Organism: Homo sapiens
Source: Enrichr library GTEx Tissues V8 2023
Set type: genes expressed above or below average in a tissue or tissue sample
Resource: https://gtexportal.org/home/

Up-regulated or higher (100):
- ANGPTL7 (angiopoietin like 7)
- PRX (periaxin)
- ADGRG2 (adhesion G protein-coupled receptor G2)
- PROS1 (protein S)
- ADAMTS14 (ADAM metallopeptidase with thrombospondin type 1 motif 14)
- SMCO3 (single-pass membrane protein with coiled-coil domains 3)
- TMEM215 (transmembrane protein 215)
- COL28A1 (collagen type XXVIII alpha 1 chain)
- LGI2 (leucine rich repeat LGI family member 2)
- EGFL8 (EGF like domain multiple 8)
- FLNB (filamin B)
- OR2AT4 (olfactory receptor family 2 subfamily AT member 4)
- PTPDC1 (protein tyrosine phosphatase domain containing 1)
- EMILIN3 (elastin microfibril interfacer 3)
- MEOX2 (mesenchyme homeobox 2)
- APOD (apolipoprotein D)
- PDGFRL (platelet derived growth factor receptor like)
- VIT (vitrin)
- NCMAP (non-compact myelin associated protein)
- PLEKHA4 (pleckstrin homology domain containing A4)
- CDH7 (cadherin 7)
- CLDN19 (claudin 19)
- FOXD3 (forkhead box D3)
- MLIP (muscular LMNA interacting protein)
- SEMA5A (semaphorin 5A)
- SECISBP2L (SECIS binding protein 2 like)
- FGFBP2 (fibroblast growth factor binding protein 2)
- MIA (MIA SH3 domain containing)
- SEMA4C (semaphorin 4C)
- TMPRSS5 (transmembrane serine protease 5)
- BNC2 (basonuclin zinc finger protein 2)
- PRRG3 (proline rich and Gla domain 3)
- MAPK8IP1 (mitogen-activated protein kinase 8 interacting protein 1)
- MPZ (myelin protein zero)
- PRICKLE1 (prickle planar cell polarity protein 1)
- MATN3 (matrilin 3)
- SLC2A1 (solute carrier family 2 member 1)
- SPTBN5 (spectrin beta, non-erythrocytic 5)
- CDH19 (cadherin 19)
- KIF19 (kinesin family member 19)
- PODN (podocan)
- PLEKHG7 (pleckstrin homology and RhoGEF domain containing G7)
- IGFBP6 (insulin like growth factor binding protein 6)
- USP53 (ubiquitin specific peptidase 53)
- CLDN20 (claudin 20)
- SBSPON (somatomedin B and thrombospondin type 1 domain containing)
- INF2 (inverted formin 2)
- DACT1 (dishevelled binding antagonist of beta catenin 1)
- BIRC7 (baculoviral IAP repeat containing 7)
- NRIP2 (nuclear receptor interacting protein 2)
- KLRG2 (killer cell lectin like receptor G2)
- ARHGEF10 (Rho guanine nucleotide exchange factor 10)
- WNT6 (Wnt family member 6)
- EBF2 (EBF transcription factor 2)
- OR6B2 (olfactory receptor family 6 subfamily B member 2)
- SFRP5 (secreted frizzled related protein 5)
- SEMA3B (semaphorin 3B)
- PROSER2 (proline and serine rich 2)
- ITGA6 (integrin subunit alpha 6)
- GAS2L3 (growth arrest specific 2 like 3)
- FOXD2 (forkhead box D2)
- SH3TC2 (SH3 domain and tetratricopeptide repeats 2)
- LCTL (lactase like)
- LMTK1 (lemur tail kinase 1)
- IL9 (interleukin 9)
- ACKR2 (atypical chemokine receptor 2)
- OR6B3 (olfactory receptor family 6 subfamily B member 3)
- ENPP6 (ectonucleotide pyrophosphatase/phosphodiesterase 6)
- LGI4 (leucine rich repeat LGI family member 4)
- EPB41L2 (erythrocyte membrane protein band 4.1 like 2)
- PMP22 (peripheral myelin protein 22)
- SLC22A3 (solute carrier family 22 member 3)
- SORCS2 (sortilin related VPS10 domain containing receptor 2)
- PTPRU (protein tyrosine phosphatase receptor type U)
- DHH (desert hedgehog signaling molecule)
- NEK1 (NIMA related kinase 1)
- CLCN2 (chloride voltage-gated channel 2)
- DKK2 (dickkopf Wnt signaling pathway inhibitor 2)
- ARHGAP19 (Rho GTPase activating protein 19)
- KCNK12 (potassium two pore domain channel subfamily K member 12)
- IL17B (interleukin 17B)
- FOXD1 (forkhead box D1)
- NGFR (nerve growth factor receptor)
- CNTF (ciliary neurotrophic factor)
- DCLK3 (doublecortin like kinase 3)
- MFAP5 (microfibril associated protein 5)
- GJC3 (gap junction protein gamma 3)
- TJP1 (tight junction protein 1)
- GLI1 (GLI family zinc finger 1)
- BMP8B (bone morphogenetic protein 8b)
- ZDHHC8 (zDHHC palmitoyltransferase 8)
- KANK4 (KN motif and ankyrin repeat domains 4)
- PAPLN (papilin, proteoglycan like sulfated glycoprotein)
- CASKIN2 (CASK interacting protein 2)
- OTUD7B (OTU deubiquitinase 7B)
- SHC4 (SHC adaptor protein 4)
- DRP2 (dystrophin related protein 2)
- EXTL1 (exostosin like glycosyltransferase 1)
- HSPA12A (heat shock protein family A (Hsp70) member 12A)
- SLC25A48 (solute carrier family 25 member 48)

Set: Nerve - Tibial Female 20-29
